Organism: Homo sapiens
Source: miEAA, KEGG mature

microRNAs (597):
hsa-let-7b-5p hsa-let-7c-5p hsa-let-7e-5p hsa-let-7f-2-3p hsa-let-7f-5p hsa-miR-1-3p hsa-miR-100-5p hsa-miR-101-3p hsa-miR-103a-3p hsa-miR-106a-5p hsa-miR-106b-5p hsa-miR-107 hsa-miR-10b-5p hsa-miR-1180-3p hsa-miR-1185-1-3p hsa-miR-1185-2-3p hsa-miR-1200 hsa-miR-1207-3p hsa-miR-1207-5p hsa-miR-122-3p hsa-miR-122-5p hsa-miR-1224-3p hsa-miR-1224-5p hsa-miR-1226-3p hsa-miR-1227-3p
hsa-miR-1227-5p hsa-miR-1228-3p hsa-miR-122b-5p hsa-miR-1234-3p hsa-miR-1236-3p hsa-miR-1237-5p hsa-miR-124-3p hsa-miR-124-5p hsa-miR-1245a hsa-miR-1247-3p hsa-miR-1250-3p hsa-miR-125a-3p hsa-miR-1262 hsa-miR-1266-3p hsa-miR-1267 hsa-miR-1271-3p hsa-miR-1273h-5p hsa-miR-1275 hsa-miR-1277-5p hsa-miR-128-3p hsa-miR-1285-3p hsa-miR-1291 hsa-miR-1293 hsa-miR-1297 hsa-miR-1298-5p
hsa-miR-1301-3p hsa-miR-1301-5p hsa-miR-130b-3p hsa-miR-130b-5p hsa-miR-132-3p hsa-miR-133a-5p hsa-miR-1343-3p hsa-miR-135a-5p hsa-miR-135b-5p hsa-miR-137-3p hsa-miR-138-5p hsa-miR-139-3p hsa-miR-140-3p hsa-miR-141-5p hsa-miR-142-3p hsa-miR-143-5p hsa-miR-145-5p hsa-miR-1468-3p hsa-miR-146a-5p hsa-miR-146b-5p hsa-miR-1470 hsa-miR-148b-3p hsa-miR-149-3p hsa-miR-150-5p hsa-miR-152-5p
hsa-miR-153-5p hsa-miR-155-5p hsa-miR-15a-5p hsa-miR-15b-5p hsa-miR-16-5p hsa-miR-17-5p hsa-miR-181a-5p hsa-miR-182-5p hsa-miR-1827 hsa-miR-183-5p hsa-miR-185-5p hsa-miR-186-3p hsa-miR-186-5p hsa-miR-188-3p hsa-miR-1909-3p hsa-miR-1915-3p hsa-miR-192-5p hsa-miR-193b-3p hsa-miR-196a-3p hsa-miR-197-3p hsa-miR-1976 hsa-miR-199b-5p hsa-miR-19a-3p hsa-miR-19a-5p hsa-miR-19b-1-5p
hsa-miR-19b-2-5p hsa-miR-19b-3p hsa-miR-203a-3p hsa-miR-205-3p hsa-miR-2052 hsa-miR-2053 hsa-miR-2054 hsa-miR-20a-5p hsa-miR-20b-5p hsa-miR-21-5p hsa-miR-211-3p hsa-miR-2113 hsa-miR-212-3p hsa-miR-212-5p hsa-miR-214-5p hsa-miR-215-5p hsa-miR-218-5p hsa-miR-219a-1-3p hsa-miR-219b-3p hsa-miR-221-3p hsa-miR-221-5p hsa-miR-222-3p hsa-miR-2276-3p hsa-miR-2276-5p hsa-miR-23a-3p
hsa-miR-23b-3p hsa-miR-24-3p hsa-miR-25-3p hsa-miR-25-5p hsa-miR-26a-5p hsa-miR-26b-5p hsa-miR-27b-5p hsa-miR-296-3p hsa-miR-298 hsa-miR-299-5p hsa-miR-29b-1-5p hsa-miR-29b-2-5p hsa-miR-302a-3p hsa-miR-302b-3p hsa-miR-302c-3p hsa-miR-302c-5p hsa-miR-302d-3p hsa-miR-302e hsa-miR-302f hsa-miR-3065-5p hsa-miR-3074-5p hsa-miR-30a-5p hsa-miR-30b-3p hsa-miR-30b-5p hsa-miR-30c-5p
hsa-miR-30d-5p hsa-miR-30e-5p hsa-miR-31-5p hsa-miR-3120-3p hsa-miR-3122 hsa-miR-3124-3p hsa-miR-3127-5p hsa-miR-3135a hsa-miR-3135b hsa-miR-3149 hsa-miR-3152-3p hsa-miR-3157-5p hsa-miR-3160-3p hsa-miR-3163 hsa-miR-3174 hsa-miR-3187-3p hsa-miR-3187-5p hsa-miR-3190-3p hsa-miR-3190-5p hsa-miR-3192-5p hsa-miR-32-3p hsa-miR-32-5p hsa-miR-320a-3p hsa-miR-324-5p hsa-miR-328-3p
hsa-miR-330-3p hsa-miR-331-3p hsa-miR-335-3p hsa-miR-335-5p hsa-miR-339-5p hsa-miR-340-5p hsa-miR-34a-5p hsa-miR-34b-3p hsa-miR-34c-3p hsa-miR-3606-5p hsa-miR-3613-3p hsa-miR-3614-5p hsa-miR-3616-5p hsa-miR-3622a-3p hsa-miR-3622b-3p hsa-miR-363-3p hsa-miR-3652 hsa-miR-3662 hsa-miR-367-3p hsa-miR-367-5p hsa-miR-3671 hsa-miR-3672 hsa-miR-3675-3p hsa-miR-3685 hsa-miR-3689a-3p
hsa-miR-3689b-3p hsa-miR-3689c hsa-miR-3689d hsa-miR-371a-5p hsa-miR-371b-5p hsa-miR-372-3p hsa-miR-372-5p hsa-miR-373-3p hsa-miR-373-5p hsa-miR-375-3p hsa-miR-376a-5p hsa-miR-377-5p hsa-miR-378a-5p hsa-miR-381-5p hsa-miR-383-3p hsa-miR-383-5p hsa-miR-384 hsa-miR-3908 hsa-miR-3910 hsa-miR-3913-5p hsa-miR-3918 hsa-miR-3925-3p hsa-miR-3926 hsa-miR-3929 hsa-miR-3934-3p
hsa-miR-3934-5p hsa-miR-3937 hsa-miR-3938 hsa-miR-3943 hsa-miR-410-3p hsa-miR-423-3p hsa-miR-4252 hsa-miR-4254 hsa-miR-4255 hsa-miR-4260 hsa-miR-4263 hsa-miR-4267 hsa-miR-4268 hsa-miR-4269 hsa-miR-4270 hsa-miR-4279 hsa-miR-4282 hsa-miR-4284 hsa-miR-4294 hsa-miR-4307 hsa-miR-4321 hsa-miR-4324 hsa-miR-4325 hsa-miR-4327 hsa-miR-4423-5p
hsa-miR-4424 hsa-miR-4427 hsa-miR-4430 hsa-miR-4432 hsa-miR-4433a-3p hsa-miR-4435 hsa-miR-4436b-5p hsa-miR-4438 hsa-miR-4441 hsa-miR-4448 hsa-miR-4454 hsa-miR-4465 hsa-miR-4470 hsa-miR-4478 hsa-miR-4480 hsa-miR-4483 hsa-miR-4487 hsa-miR-4488 hsa-miR-4497 hsa-miR-4499 hsa-miR-450a-1-3p hsa-miR-450a-2-3p hsa-miR-4514 hsa-miR-4517 hsa-miR-451b
hsa-miR-4524b-3p hsa-miR-4529-5p hsa-miR-4536-3p hsa-miR-4537 hsa-miR-455-3p hsa-miR-455-5p hsa-miR-4640-5p hsa-miR-4645-3p hsa-miR-4649-3p hsa-miR-4664-3p hsa-miR-4665-5p hsa-miR-4667-3p hsa-miR-4676-5p hsa-miR-4684-5p hsa-miR-4691-3p hsa-miR-4691-5p hsa-miR-4692 hsa-miR-4694-3p hsa-miR-4695-3p hsa-miR-4696 hsa-miR-4697-5p hsa-miR-4701-3p hsa-miR-4701-5p hsa-miR-4704-3p hsa-miR-4710
hsa-miR-4712-5p hsa-miR-4722-3p hsa-miR-4722-5p hsa-miR-4726-3p hsa-miR-4726-5p hsa-miR-4728-5p hsa-miR-4731-5p hsa-miR-4735-5p hsa-miR-4742-5p hsa-miR-4751 hsa-miR-4755-3p hsa-miR-4757-5p hsa-miR-4760-5p hsa-miR-4763-3p hsa-miR-4768-3p hsa-miR-4775 hsa-miR-4786-3p hsa-miR-4786-5p hsa-miR-4793-3p hsa-miR-4795-5p hsa-miR-4803 hsa-miR-483-3p hsa-miR-484 hsa-miR-490-3p hsa-miR-493-3p
hsa-miR-498-5p hsa-miR-5002-3p hsa-miR-5002-5p hsa-miR-5004-5p hsa-miR-5007-5p hsa-miR-5008-3p hsa-miR-5008-5p hsa-miR-5010-3p hsa-miR-503-5p hsa-miR-504-3p hsa-miR-505-3p hsa-miR-508-5p hsa-miR-5089-5p hsa-miR-5091 hsa-miR-5092 hsa-miR-510-5p hsa-miR-512-3p hsa-miR-512-5p hsa-miR-513a-5p hsa-miR-513b-3p hsa-miR-513c-5p hsa-miR-514b-5p hsa-miR-517a-3p hsa-miR-517b-3p hsa-miR-517c-3p
hsa-miR-5186 hsa-miR-5189-5p hsa-miR-5192 hsa-miR-5193 hsa-miR-5197-3p hsa-miR-5197-5p hsa-miR-519a-3p hsa-miR-519b-3p hsa-miR-519c-3p hsa-miR-519d-3p hsa-miR-520a-3p hsa-miR-520b-3p hsa-miR-520c-3p hsa-miR-520d-3p hsa-miR-520e-3p hsa-miR-520g-3p hsa-miR-520h hsa-miR-524-5p hsa-miR-526b-3p hsa-miR-526b-5p hsa-miR-532-3p hsa-miR-542-3p hsa-miR-544b hsa-miR-548a-3p hsa-miR-548ac
hsa-miR-548ae-3p hsa-miR-548ah-3p hsa-miR-548aj-3p hsa-miR-548aj-5p hsa-miR-548am-3p hsa-miR-548an hsa-miR-548aq-3p hsa-miR-548ar-3p hsa-miR-548at-5p hsa-miR-548av-5p hsa-miR-548aw hsa-miR-548az-3p hsa-miR-548bb-3p hsa-miR-548d-3p hsa-miR-548e-3p hsa-miR-548f-3p hsa-miR-548f-5p hsa-miR-548g-5p hsa-miR-548h-3p hsa-miR-548j-3p hsa-miR-548k hsa-miR-548l hsa-miR-548s hsa-miR-548x-3p hsa-miR-548x-5p
hsa-miR-548z hsa-miR-550a-3-5p hsa-miR-550a-5p hsa-miR-550b-2-5p hsa-miR-551b-5p hsa-miR-5571-3p hsa-miR-5571-5p hsa-miR-5572 hsa-miR-558 hsa-miR-5582-3p hsa-miR-5583-3p hsa-miR-5587-3p hsa-miR-5589-3p hsa-miR-5589-5p hsa-miR-564 hsa-miR-5683 hsa-miR-569 hsa-miR-5690 hsa-miR-5696 hsa-miR-5698 hsa-miR-571 hsa-miR-573 hsa-miR-575 hsa-miR-578 hsa-miR-579-3p
hsa-miR-580-3p hsa-miR-580-5p hsa-miR-587 hsa-miR-588 hsa-miR-589-5p hsa-miR-590-3p hsa-miR-605-3p hsa-miR-607 hsa-miR-6070 hsa-miR-6072 hsa-miR-6073 hsa-miR-6086 hsa-miR-6089 hsa-miR-612 hsa-miR-6131 hsa-miR-615-3p hsa-miR-616-5p hsa-miR-618 hsa-miR-619-3p hsa-miR-619-5p hsa-miR-624-5p hsa-miR-625-3p hsa-miR-640 hsa-miR-642a-5p hsa-miR-6499-3p
hsa-miR-6500-3p hsa-miR-6501-3p hsa-miR-6501-5p hsa-miR-6502-5p hsa-miR-6504-3p hsa-miR-6505-5p hsa-miR-6506-5p hsa-miR-6509-3p hsa-miR-6512-3p hsa-miR-6513-5p hsa-miR-6514-3p hsa-miR-6516-5p hsa-miR-658 hsa-miR-659-3p hsa-miR-660-3p hsa-miR-661 hsa-miR-664b-3p hsa-miR-665 hsa-miR-6715b-5p hsa-miR-6720-5p hsa-miR-6722-3p hsa-miR-6727-3p hsa-miR-6731-5p hsa-miR-6733-3p hsa-miR-6734-3p
hsa-miR-6736-3p hsa-miR-6736-5p hsa-miR-6737-3p hsa-miR-6742-3p hsa-miR-6744-3p hsa-miR-6746-5p hsa-miR-6747-3p hsa-miR-6749-3p hsa-miR-6751-5p hsa-miR-6754-5p hsa-miR-6760-5p hsa-miR-6764-5p hsa-miR-6767-3p hsa-miR-6771-3p hsa-miR-6771-5p hsa-miR-6772-3p hsa-miR-6775-3p hsa-miR-6776-5p hsa-miR-6779-5p hsa-miR-6780a-5p hsa-miR-6783-3p hsa-miR-6785-5p hsa-miR-6786-3p hsa-miR-6787-3p hsa-miR-6790-3p
hsa-miR-6791-3p hsa-miR-6792-3p hsa-miR-6799-5p hsa-miR-6802-3p hsa-miR-6803-5p hsa-miR-6807-5p hsa-miR-6808-5p hsa-miR-6811-3p hsa-miR-6812-3p hsa-miR-6813-3p hsa-miR-6819-3p hsa-miR-6821-3p hsa-miR-6823-5p hsa-miR-6829-3p hsa-miR-6840-3p hsa-miR-6840-5p hsa-miR-6843-3p hsa-miR-6845-3p hsa-miR-6846-5p hsa-miR-6847-3p hsa-miR-6848-3p hsa-miR-6848-5p hsa-miR-6849-3p hsa-miR-6850-3p hsa-miR-6851-3p
hsa-miR-6851-5p hsa-miR-6854-5p hsa-miR-6858-3p hsa-miR-6860 hsa-miR-6863 hsa-miR-6864-3p hsa-miR-6869-5p hsa-miR-6870-3p hsa-miR-6872-3p hsa-miR-6877-3p hsa-miR-6878-3p hsa-miR-6881-3p hsa-miR-6883-5p hsa-miR-6889-3p hsa-miR-6890-3p hsa-miR-6891-3p hsa-miR-6892-3p hsa-miR-6893-5p hsa-miR-6895-5p hsa-miR-7106-5p hsa-miR-7107-5p hsa-miR-7109-3p hsa-miR-7109-5p hsa-miR-7110-3p hsa-miR-7151-3p
hsa-miR-7152-5p hsa-miR-7153-5p hsa-miR-7157-3p hsa-miR-7160-5p hsa-miR-744-3p hsa-miR-744-5p hsa-miR-759 hsa-miR-764 hsa-miR-765 hsa-miR-766-3p hsa-miR-769-5p hsa-miR-770-5p hsa-miR-7703 hsa-miR-7843-3p hsa-miR-7844-5p hsa-miR-7846-3p hsa-miR-7847-3p hsa-miR-7851-3p hsa-miR-7854-3p hsa-miR-7855-5p hsa-miR-7975 hsa-miR-7977 hsa-miR-8054 hsa-miR-8061 hsa-miR-8066
hsa-miR-8073 hsa-miR-8085 hsa-miR-873-3p hsa-miR-873-5p hsa-miR-874-5p hsa-miR-877-3p hsa-miR-887-5p hsa-miR-889-3p hsa-miR-891a-3p hsa-miR-9-3p hsa-miR-9-5p hsa-miR-921 hsa-miR-92a-1-5p hsa-miR-92a-3p hsa-miR-92b-3p hsa-miR-93-5p hsa-miR-939-3p hsa-miR-940 hsa-miR-96-5p hsa-miR-99a-5p hsa-miR-99b-3p hsa-miR-99b-5p

microRNA set: Fanconi anemia pathway
